microRNA set: SMARCA5
Species: Homo sapiens
Database: miEAA, miRTarBase mature

microRNAs (46):
- hsa-miR-6720-5p
- hsa-miR-99b-5p
- hsa-miR-186-5p
- hsa-miR-107
- hsa-miR-508-5p
- hsa-miR-767-5p
- hsa-miR-1262
- hsa-miR-542-3p
- hsa-miR-8070
- hsa-miR-4701-3p
- hsa-miR-6736-5p
- hsa-let-7a-2-3p
- hsa-miR-424-5p
- hsa-miR-4679
- hsa-let-7g-3p
- hsa-miR-4487
- hsa-miR-103a-3p
- hsa-miR-6849-3p
- hsa-miR-6776-5p
- hsa-miR-144-3p
- hsa-miR-363-3p
- hsa-miR-661
- hsa-miR-558
- hsa-miR-606
- hsa-miR-100-5p
- hsa-miR-3667-5p
- hsa-miR-6742-3p
- hsa-miR-3133
- hsa-miR-4511
- hsa-miR-367-3p
- hsa-miR-500a-3p
- hsa-miR-32-5p
- hsa-miR-99a-5p
- hsa-miR-151a-5p
- hsa-miR-101-3p
- hsa-miR-92a-3p
- hsa-miR-493-5p
- hsa-miR-766-3p
- hsa-miR-877-3p
- hsa-let-7c-3p
- hsa-miR-7703
- hsa-miR-6512-3p
- hsa-miR-4793-3p
- hsa-miR-3160-3p
- hsa-miR-25-3p
- hsa-miR-92b-3p
